Compound: LENOGRASTIM
Species: Homo sapiens
Database: DGIdb

Targets (10):
- ABCB1 (ATP binding cassette subfamily B member 1): NCI
- ACP5 (acid phosphatase 5, tartrate resistant): NCI
- BTF3P11 (basic transcription factor 3 pseudogene 11): NCI
- CSF1R (colony stimulating factor 1 receptor): GuideToPharmacology
- CSF3R (colony stimulating factor 3 receptor): agonist; ChEMBL, GuideToPharmacology
- HOXA9 (homeobox A9): NCI
- MMP2 (matrix metallopeptidase 2): NCI
- PIK3CG (phosphatidylinositol-4,5-bisphosphate 3-kinase catalytic subunit gamma): NCI
- PLAU (plasminogen activator, urokinase): NCI
- PLAUR (plasminogen activator, urokinase receptor): NCI
